Organism: Homo sapiens
Source: Harmonizome dataset CTD Gene-Chemical Interactions
Set type: chemical
Association: gene-chemical associations by manual literature curation
Measurement: association by literature curation

Genes (9):
BAX, BCL2, CASP3, CYCS, NEFH, NFKBIA, RELA, TP53, XIAP

Set: trimethyltin chloride
Link: http://ctdbase.org/detail.go?type=chem&acc=C040533
